# RARA

Organism: Homo sapiens
Source: miEAA, miRTarBase mature

microRNAs (42):
- hsa-miR-6799-5p
- hsa-miR-4510
- hsa-miR-940
- hsa-miR-4725-3p
- hsa-miR-3689a-3p
- hsa-miR-218-5p
- hsa-miR-3925-3p
- hsa-miR-766-3p
- hsa-miR-6808-5p
- hsa-miR-4756-5p
- hsa-miR-6780a-5p
- hsa-miR-6130
- hsa-miR-6129
- hsa-miR-6779-5p
- hsa-miR-6127
- hsa-miR-3714
- hsa-miR-1321
- hsa-miR-6780b-5p
- hsa-miR-6133
- hsa-miR-30b-3p
- hsa-miR-6783-5p
- hsa-miR-4747-5p
- hsa-miR-194-3p
- hsa-miR-1233-5p
- hsa-miR-605-3p
- hsa-miR-4739
- hsa-miR-519e-5p
- hsa-miR-1249-5p
- hsa-miR-3689b-3p
- hsa-miR-6778-5p
- hsa-miR-7106-5p
- hsa-miR-6797-5p
- hsa-miR-515-5p
- hsa-miR-615-3p
- hsa-miR-138-5p
- hsa-miR-125a-5p
- hsa-miR-27a-3p
- hsa-miR-1273h-5p
- hsa-miR-6893-5p
- hsa-miR-5196-5p
- hsa-miR-4271
- hsa-miR-3689c
